# very-long-chain (3R)-3-hydroxyacyl-CoA dehydratase activity

Organism: Arabidopsis thaliana
Source: Gene Ontology annotations
Aspect: molecular function
Evidence codes: IEA electronic annotation

Catalysis of the reaction: a very-long-chain (3R)-3-hydroxyacyl-CoA = H2O + a very-long-chain (2E)-enoyl-CoA. This reaction is the third (dehydration) step of the four-step fatty acid elongation cycle in the endoplasmic reticulum that extends fatty acids of C-16 or longer with an additional 2-C unit.

Genes annotated directly (2):
- AT5G59770 (Protein-tyrosine phosphatase-like, PTPLA): enables, IEA
- PAS2 (Protein-tyrosine phosphatase-like, PTPLA): enables, IEA

Identifier: GO:0102158
Synonyms: very-long-chain 3-hydroxyacyl-CoA dehydratase activity
Parent terms: is a (2E)-enoyl-CoA hydratase activity
